Organism: Homo sapiens
Source: Gene Ontology annotations
Aspect: biological process
Evidence codes: IBA biological aspect of ancestor; IDA direct assay; IEA electronic annotation; IMP mutant phenotype; ISS sequence or structural similarity; TAS traceable author statement

Genes annotated directly (11):
- PEA15 (proliferation and apoptosis adaptor protein 15): involved in, IDA PMID:9670003
- PID1 (phosphotyrosine interaction domain containing 1): involved in, IDA PMID:19079291; IBA; IEA
- GSK3A (glycogen synthase kinase 3 alpha): involved in, IMP PMID:17569761
- SELENOS (selenoprotein S): involved in, TAS PMID:12663463
- GRB10 (growth factor receptor bound protein 10): involved in, IEA; ISS PMID:15664450
- ENPP1 (ectonucleotide pyrophosphatase/phosphodiesterase 1): involved in, IDA PMID:17849011
- APPL2 (adaptor protein, phosphotyrosine interacting with PH domain and leucine zipper 2): involved in, IMP PMID:24879834; ISS; IEA
- MIR107 (microRNA 107): involved in, ISS (occurs in adipocyte; part of intracellular glucose homeostasis) PMID:24000013
- MIR103A1 (microRNA 103a-1): involved in, ISS (occurs in adipocyte; part of intracellular glucose homeostasis) PMID:24000013
- MIR143 (microRNA 143): involved in, ISS (occurs in cardiac muscle cell)
- LEP (leptin): involved in, IDA PMID:24340098

Genes annotated directly: involved in, IEA (4):
CARTPT, CERS1, TNF, SIRT6

GO term: negative regulation of D-glucose import across plasma membrane
Any process that stops, prevents, or reduces the frequency, rate or extent of the import of the hexose monosaccharide glucose into a cell.
Identifier: GO:0046325
Synonyms: down regulation of glucose import; down-regulation of glucose import; downregulation of glucose import; negative regulation of glucose import; negative regulation of glucose uptake
Parent terms: is a negative regulation of D-glucose transmembrane transport; is a regulation of D-glucose import across plasma membrane
Regulates: negatively regulates D-glucose import across plasma membrane
